Organism: Homo sapiens
Source: Enrichr library Virus-Host PPI P-HIPSTer 2020
Set type: human proteins that interact, or are predicted to interact, with a virus or viral protein
Resource: http://phipster.org/

Genes (51):
ABL1, ATM, B2M, BAG3, BRCA1, CBX5, CD8A, CDK2, CSNK2A1, CTNNB1, CUL1, DIAPH1, ELAVL1, EP300, ESR1, EVL, EZR, F2, FASLG, FN1, GRB2, HSP90AA1, HSP90AB1, LILRB1, MSN,
NPM1, SFN, SQSTM1, SRC, SRPK2, STAT1, STAT3, SUMO2, TAP2, TARS1, TERF1, TERF2, TK1, TP53, TRAF2, TRIB3, VARS1, VCP, VHL, WASF1, YWHAB, YWHAE, YWHAG, YWHAH, YWHAQ,
YWHAZ

Gene set: Norovirus Hu/GII.6/GZ2010-L96/Guangzhou/CHN/2011 full_polyprotein 1..1697
